Organism: Homo sapiens
Source: Enrichr library Rummagene signatures
Set type: gene sets mined from supplementary tables of open-access papers
Resource: https://rummagene.com/

Labelled down (120):
- HSPA1A (heat shock protein family A (Hsp70) member 1A)
- TST (thiosulfate sulfurtransferase)
- ISCA1 (iron-sulfur cluster assembly 1)
- GADD45A (growth arrest and DNA damage inducible alpha)
- NIPSNAP3A (nipsnap homolog 3A)
- CPVL (carboxypeptidase vitellogenic like)
- ISOC1 (isochorismatase domain containing 1)
- NIPSNAP3B (nipsnap homolog 3B)
- CPE (carboxypeptidase E)
- PRR15L (proline rich 15 like)
- PHYHD1 (phytanoyl-CoA dioxygenase domain containing 1)
- MT1X (metallothionein 1X)
- ADAMTS1 (ADAM metallopeptidase with thrombospondin type 1 motif 1)
- MPC1 (mitochondrial pyruvate carrier 1)
- SYNJ2BP (synaptojanin 2 binding protein)
- CTSH (cathepsin H)
- COX7A1 (cytochrome c oxidase subunit 7A1)
- KCNJ15 (potassium inwardly rectifying channel subfamily J member 15)
- DNAJC19 (DnaJ heat shock protein family (Hsp40) member C19)
- NAT8B (N-acetyltransferase 8B (putative, gene/pseudogene))
- KRT7 (keratin 7)
- HYAL1 (hyaluronidase 1)
- SOSTDC1 (sclerostin domain containing 1)
- SLC44A4 (solute carrier family 44 member 4)
- ZBTB21 (zinc finger and BTB domain containing 21)
- ZFP36 (ZFP36 zinc finger CCCH-type)
- TMEM59 (transmembrane protein 59)
- PXMP2 (peroxisomal membrane protein 2)
- TMC4 (transmembrane channel like 4)
- FOLR1 (folate receptor alpha)
- CLDN7 (claudin 7)
- ARRDC4 (arrestin domain containing 4)
- FAM107B (family with sequence similarity 107 member B)
- ECHS1 (enoyl-CoA hydratase, short chain 1)
- ANPEP (alanyl aminopeptidase, membrane)
- PCCA (propionyl-CoA carboxylase subunit alpha)
- ESRP2 (epithelial splicing regulatory protein 2)
- ID4 (inhibitor of DNA binding 4)
- RGCC (regulator of cell cycle)
- EDNRB (endothelin receptor type B)
- RHOA (ras homolog family member A)
- CNN3 (calponin 3)
- CD59 (CD59 molecule (CD59 blood group))
- ABCA8 (ATP binding cassette subfamily A member 8)
- CYP1B1 (cytochrome P450 family 1 subfamily B member 1)
- TM4SF1 (transmembrane 4 L six family member 1)
- DNAJA1 (DnaJ heat shock protein family (Hsp40) member A1)
- CCNG2 (cyclin G2)
- IRF2BPL (interferon regulatory factor 2 binding protein like)
- OXCT1 (3-oxoacid CoA-transferase 1)
- ACAT1 (acetyl-CoA acetyltransferase 1)
- AUH (AU RNA binding methylglutaconyl-CoA hydratase)
- LMBRD1 (LMBR1 domain containing 1)
- CRYL1 (crystallin lambda 1)
- KCNK5 (potassium two pore domain channel subfamily K member 5)
- ECI2 (enoyl-CoA delta isomerase 2)
- ASPA (aspartoacylase)
- SHROOM3 (shroom family member 3)
- CLN5 (CLN5 lysosomal BMP synthase)
- PAPPA (pappalysin 1)
- KLHL13 (kelch like family member 13)
- HDHD3 (haloacid dehalogenase like hydrolase domain containing 3)
- AQP1 (aquaporin 1 (Colton blood group))
- TMEM245 (transmembrane protein 245)
- GABARAPL1 (GABA type A receptor associated protein like 1)
- SHISA2 (shisa family member 2)
- PTGR1 (prostaglandin reductase 1)
- RHOB (ras homolog family member B)
- PROM1 (prominin 1)
- AKR7A2 (aldo-keto reductase family 7 member A2)
- PLPP3 (phospholipid phosphatase 3)
- COX20 (cytochrome c oxidase assembly factor COX20)
- PRKD1 (protein kinase D1)
- ID1 (inhibitor of DNA binding 1)
- ZFP3 (ZFP3 zinc finger protein)
- ANXA3 (annexin A3)
- GNAI1 (G protein subunit alpha i1)
- ACADL (acyl-CoA dehydrogenase long chain)
- SOWAHA (sosondowah ankyrin repeat domain family member A)
- TPM4 (tropomyosin 4)
- ACSL1 (acyl-CoA synthetase long chain family member 1)
- AKR7A3 (aldo-keto reductase family 7 member A3)
- PLLP (plasmolipin)
- PPP1R1A (protein phosphatase 1 regulatory inhibitor subunit 1A)
- SALL1 (spalt like transcription factor 1)
- CISH (cytokine inducible SH2 containing protein)
- BAG1 (BAG cochaperone 1)
- BBOX1 (gamma-butyrobetaine hydroxylase 1)
- TMEM158 (transmembrane protein 158)
- PHYH (phytanoyl-CoA 2-hydroxylase)
- GABARAPL3 (GABA type A receptor associated protein like 3 (pseudogene))
- ECHDC2 (enoyl-CoA hydratase domain containing 2)
- CIPC (CLOCK interacting pacemaker)
- SERINC1 (serine incorporator 1)
- ZSCAN18 (zinc finger and SCAN domain containing 18)
- RBP1 (retinol binding protein 1)
- MT2A (metallothionein 2A)
- RDH10 (retinol dehydrogenase 10)
- SELENOP (selenoprotein P)
- AKAP12 (A-kinase anchoring protein 12)
- HIBCH (3-hydroxyisobutyryl-CoA hydrolase)
- RNF183 (ring finger protein 183)
- SLC16A9 (solute carrier family 16 member 9)
- SPIN1 (spindlin 1)
- RBP4 (retinol binding protein 4)
- GOLM1 (golgi membrane protein 1)
- FOXC1 (forkhead box C1)
- NAT8 (N-acetyltransferase 8 (putative))
- AKR7L (aldo-keto reductase family 7 like (gene/pseudogene))
- ENPP2 (ectonucleotide pyrophosphatase/phosphodiesterase 2)
- ZNRF3 (zinc and ring finger 3)
- HIGD1A (HIG1 hypoxia inducible domain family member 1A)
- LRRC19 (leucine rich repeat containing 19)
- VPS37B (VPS37B subunit of ESCRT-I)
- EFNB2 (ephrin B2)
- SLC22A2 (solute carrier family 22 member 2)
- ADI1 (acireductone dioxygenase 1)
- CDC37L1 (cell division cycle 37 like 1, HSP90 cochaperone)
- MED21 (mediator complex subunit 21)
- HES1 (hes family bHLH transcription factor 1)

Gene set: PMC10022194-12957 2022 2836 MOESM1 ESM.xlsx-down-regulated-Unnamed 2
Study: PMC10022194
